alcoholic liver cirrhosis
Danio rerio, Alliance of Genome Resources disease annotations

FIBROSIS of the hepatic parenchyma due to chronic excess ALCOHOL DRINKING.

Identifier: DOID:14018
Synonyms: Alcoholic Cirrhosis; alcoholic cirrhosis of liver; alcoholic hepatic cirrhosis; Laennec's cirrhosis; Laennec's cirrhosis, alcoholic; portal cirrhosis
Parent terms: is a alcohol-associated liver disease; is a liver cirrhosis
Evidence codes: IEA electronic annotation

Associated genes (45):
- c3a.4 (complement C3a, tandem duplicate 4): marker via orthology, IEA based on C3 (Hsa)
- cnp (2',3'-cyclic nucleotide 3' phosphodiesterase): marker via orthology, IEA based on CNP (Hsa)
- plaub (plasminogen activator, urokinase b): implicated via orthology, IEA based on Plau (Rno)
- nr1d1 (nuclear receptor subfamily 1, group d, member 1): marker via orthology, IEA based on NR1D1 (Hsa)
- c3a.6 (complement C3a, tandem duplicate 6): marker via orthology, IEA based on C3 (Hsa)
- crp3 (C-reactive protein 3): marker via orthology, IEA based on CRP (Hsa)
- smad3b (SMAD family member 3b): marker via orthology, IEA based on Smad3 (Rno)
- crp4 (C-reactive protein 4): marker via orthology, IEA based on CRP (Hsa)
- crp7 (C-reactive protein 7): marker via orthology, IEA based on CRP (Hsa)
- sod2 (superoxide dismutase 2, mitochondrial): implicated via orthology, IEA based on SOD2 (Hsa)
- lepa (leptin a): implicated via orthology, IEA based on LEP (Hsa), Lep (Rno)
- tlr9 (toll-like receptor 9): marker via orthology, IEA based on TLR9 (Hsa)
- plaua (plasminogen activator, urokinase a): implicated via orthology, IEA based on Plau (Rno)
- vwf (von Willebrand factor): marker via orthology, IEA based on VWF (Hsa)
- tlr4ba (toll-like receptor 4b, duplicate a): marker via orthology, IEA based on TLR4 (Hsa)
- fabp2 (fatty acid binding protein 2, intestinal): implicated via orthology, IEA based on FABP2 (Hsa)
- c3a.2 (complement C3a, tandem duplicate 2): marker via orthology, IEA based on C3 (Hsa)
- apcs (amyloid P component, serum): marker via orthology, IEA based on CRP (Hsa)
- lepb (leptin b): implicated via orthology, IEA based on LEP (Hsa)
- serpine1 (serpin peptidase inhibitor, clade E (nexin, plasminogen activator inhibitor type 1), member 1): implicated via orthology, IEA based on SERPINE1 (Hsa)
- tg (thyroglobulin): implicated via orthology, IEA based on TG (Hsa)
- mmp13b (matrix metallopeptidase 13b): marker via orthology, IEA based on Mmp13 (Rno)
- crp5 (c-reactive protein, pentraxin-related 5): marker via orthology, IEA based on CRP (Hsa)
- mir122 (microRNA 122): marker via orthology, IEA based on MIR122 (Hsa)
- c3a.1 (complement C3a, tandem duplicate 1): marker via orthology, IEA based on C3 (Hsa)
- acta2 (actin alpha 2, smooth muscle): marker via orthology, IEA based on Actg2 (Rno)
- c3b.2 (complement C3b, tandem duplicate 2): marker via orthology, IEA based on C3 (Hsa)
- ddr1 (discoidin domain receptor tyrosine kinase 1): marker via orthology, IEA based on DDR1 (Hsa)
- mthfr (methylenetetrahydrofolate reductase (NAD(P)H)): implicated via orthology, IEA based on MTHFR (Hsa)
- c3a.3 (complement C3a, tandem duplicate 3): marker via orthology, IEA based on C3 (Hsa)
- jak2a (Janus kinase 2a): marker via orthology, IEA based on JAK2 (Hsa)
- serpinf1 (serpin peptidase inhibitor, clade F (alpha-2 antiplasmin, pigment epithelium derived factor), member 1): marker via orthology, IEA based on SERPINF1 (Hsa)
- tgfb1a (transforming growth factor, beta 1a): marker via orthology, IEA based on Tgfb1 (Rno)
- il6 (interleukin 6 (interferon, beta 2)): marker via orthology, IEA based on IL6 (Hsa), Il6 (Rno)
- c3b.1 (complement C3b, tandem duplicate 1): marker via orthology, IEA based on C3 (Hsa)
- aldh2.1 (aldehyde dehydrogenase 2 family member, tandem duplicate 1): implicated via orthology, IEA based on ALDH2 (Hsa)
- aldh2.2 (aldehyde dehydrogenase 2 family member, tandem duplicate 2): implicated via orthology, IEA based on ALDH2 (Hsa)
- si:zfos-411a11.2 (si:zfos-411a11.2): implicated via orthology, IEA based on CYP2E1 (Hsa)
- ddr2b (discoidin domain receptor tyrosine kinase 2b): implicated via orthology, IEA based on Ddr2 (Rno) | marker via orthology, IEA based on Ddr2 (Rno)
- cyp2y3 (cytochrome P450, family 2, subfamily Y, polypeptide 3): implicated via orthology, IEA based on CYP2E1 (Hsa)
- jak2b (Janus kinase 2b): marker via orthology, IEA based on JAK2 (Hsa)
- gabrg2 (gamma-aminobutyric acid type A receptor subunit gamma2): implicated via orthology, IEA based on GABRG2 (Hsa)
- crp6 (C-reactive protein 6): marker via orthology, IEA based on CRP (Hsa)
- smad3a (SMAD family member 3a): marker via orthology, IEA based on Smad3 (Rno)
- tlr2 (toll-like receptor 2): marker via orthology, IEA based on TLR2 (Hsa)
